GTF3A (general transcription factor IIIA)
Homo sapiens, ChEA3, Enrichr query co-occurrence library

Content: the 300 genes that most often appear with the factor in gene lists submitted for enrichment analysis

Co-occurring genes (298):
MRPS7, MRPS12, BHLHE40, NCOA3, HSPA8, RAN, EPRS1, ACTB, C1QBP, RPS24, H2AZ1, LDHA, HSP90AB1, RPLP0, GAPDH, RMRP, TUBA1B, ITM2C, ENO1, YBX1, NPM1, RPL12, HSP90AA1, DDR2, RPS5,
PFN1, RPS19, RPS13, RPS6, HSPD1, RPL35, RPS3, SLC25A21, EEF1A1, PPA1, TMSB10, RSL24D1, RPS2, RPL27, TUBB2A, PTMA, RPS8, RPL15, RPL6, RPL10A, LGALS1, RPL5, EEF2, EEF1B2, RPL4,
RPL14, RPL19, MRPL41, RPS25, POLR1B, PARK7, HINT1, RPS21, LDHB, SLC25A5, HSPE1, RPS11, RPL31, NHP2, CFL1, RPS27A, S100A9, RPS18, RPL29, CTDSP2, RPL7A, RPL8, TPI1, RPS16, RANBP1,
EIF1, RPS15, RPLP1, TPT1, RPL3, RPL36, RPS29, RPL13A, SRMS, SET, S100A10, RPL11, RACK1, MYC, SNRPD2, RPL30, RPS10, RPSA, RRM2, HMGB1, PRNP, RPS9, PSMA7, EIF4A1, VIM,
TRAF3, RPL32, B2M, RPL27A, SNRPB, RPS15A, COX5A, RPS23, PHB2, RPS20, FBL, ACTG1, MRPL13, HNRNPAB, PPIA, FTH1, CCT2, TUBA1C, RPS14, PABPC1, FAU, RPL21, SOD1, COX4I1, RPL22,
COXFA4, ATP5F1B, RPL9, RPL34, RPL18, EIF5A, RPL26, RPL38, NAP1L1, NUCLEOLIN, RPL37A, TXNIP, DYNLL1, UBC, HMGN1, TSPO, RPLP2, HMGB2, DUT, SNRPG, SLC25A3, PRDX1, NDUFAB1, CKS2, ANP32B,
PTGES3, ATP5MC1, ALDOA, TFRC, SLIRP, IMPDH2, UQCRQ, ERH, CCT3, HSPH1, DDX21, AURKB, TUBA1A, COX7C, SNRPF, TUBB4B, GPX4, ATP5PF, NOP10, FTL, CYC1, RPL35A, COX6C, HNRNPA2B1, PEBP1,
DDIT4, COX6B1, CSTB, HMGN2, PGK1, EIF3E, EIF3L, HNRNPA1, ATP5PB, RPS4X, CCT7, MRPL3, CDK4, OAZ1, NACA, DDOST, MT2A, SRSF2, GNAS, NT5C3A, EIF4A2, RPS27, MCM6, RPS3A, HSPB1,
RPL23, RPL23A, CHCHD2, RPL7, MCM7, PRMT1, ATP5F1A, S100A6, MYL12A, CNBP, PRDX4, PA2G4, ATP5F1C, MAD2L1, PSMB3, TYMS, BTN3A3, ANXA2, FEN1, YWHAQ, UBA52, PKM, DCTPP1, EEF1G, TMA7,
ATP5PO, PCNA, CALM1, GSTO1, MCM3, DDX39A, ATP5MG, CALM2, RPL17, COX7A2, FABP5P1, VDAC1, PFDN5, CCT8, NOP53, CDK1, CYCS, CKS1B, CDC20, UQCRFS1, GNPDA1, SRSF1, DKC1, BTG1, RPS17,
KPNA2, DEK, PSMB1, EIF3K, PSMA4, EEF1D, EIF3D, LRIG1, BZW2, APEX1, MRPL15, YWHAZ, YBX3, GTPBP4, SERBP1, RPL39, PAICS, PSMB7, RPS26, CCND1, MYL6, CCT5, SRSF7, TOP2A, DHX15,
MTHFD2, S100A11, RPL41, ITM2B, HSPA9, EGR1, RPL28, RPL36AL, SRSF3, SLC7A5, UBB, HOOK2, APRT, SRP14, SRP9, EIF3I, PTTG1, CCT6A, PSMB6, DAD1, NOP58, GPX1, CLIC1
